Organism: Rattus norvegicus
Source: Alliance of Genome Resources disease annotations
Evidence codes: IEA electronic annotation

Associated genes (1):
- Cldn16 (claudin 16): implicated via orthology, IEA based on CLDN16 (Hsa), Cldn16 (Mmu)

Disease: renal hypomagnesemia 3
A hypomagnesemia characterized by autosomal recessive inheritance of excessive urinary Ca(2+) and Mg(2+) excretion that has material basis in homozygous or compound heterozygous mutation in the CLDN16 gene on chromosome 3q28.
Identifier: DOID:0060880
Synonyms: CLDN16-RELATED CONDITION; familial primary hypomagnesemia with hypercalciuria and nephrocalcinosis without severe ocular involvement; FHHNC without severe ocular involvement; HOMG3; primary hypomagnesemia due to defect in renal tubular transport of magnesium; renal hypomagnesemia type 3
Parent terms: is a primary hypomagnesemia
